Organism: Macaca mulatta
Source: Gene Ontology annotations
Aspect: biological process
Evidence codes: IEA electronic annotation

Genes annotated directly: involved in, IEA (6):
CIB2, P2RX3, P2RX4, P2RY12, TAF1, TRPM4

GO term: cellular response to ATP
Any process that results in a change in state or activity of a cell (in terms of movement, secretion, enzyme production, gene expression, etc.) as a result of an ATP (adenosine 5'-triphosphate) stimulus.
Identifier: GO:0071318
Synonyms: cellular response to adenosine 5'-triphosphate; cellular response to adenosine triphosphate
Parent terms: is a response to ATP; is a cellular response to nitrogen compound; is a cellular response to oxygen-containing compound
